Organism: Rattus norvegicus
Source: Rat Genome Database disease ontology annotations
Evidence codes: ISO sequence orthology

Genes annotated directly (1):
- Trpv4 (transient receptor potential cation channel, subfamily V, member 4): ISO from OMIM; ISO from ClinVar PMID:20503319

Disease: spondyloepiphyseal dysplasia Maroteaux type
An osteochondrodysplasia characterized by dysplastic epiphyses, short stature appearing in infancy, short neck, short and stubby hands and feet, platyspondyly, severe brachydactyly, and pelvic abnormalities that has material basis in heterozygous mutation in the TRPV4 gene on chromosome 12q24.11.
Identifier: DOID:0111553
Synonyms: pseudo-Morquio syndrome, type 2; SEDM; SED, Maroteaux type; spondyloepiphyseal dysplasia of Maroteaux
Parent terms: is a autosomal dominant disease; is a spondyloepiphyseal dysplasia
